# PHF21A (PHD finger protein 21A)

Organism: Homo sapiens
Source: ChEA3 tissue library, upper GI
Content: genes co-expressed with the factor in samples of this tissue

Co-expressed genes (300):
RPUSD2, MVB12A, RP11-757C15.4, ZNF559-ZNF177, MSX2, KRT8P51, ATAD2B, GAS1, NRIP3, ENPP7P10, NOL8, IL17B, RP11-161H23.8, TMEM213, FOS, FAN1, HSPA1A, ACOX3, GATAD2B, PPP1R8, WHAMMP2, PTMAP8, ZNF449, ATF2, FTH1P3,
HYPK, EFNB3, RP11-613F7.1, RADIL, AC013429.5, FBXO5, OR2A9P, THSD7A, RP11-261C10.7, COL24A1, IL17RD, DECR1, PSTK, RP11-112N19.2, GPC4, GFM2, RP11-558O12.1, GDF6, GPCPD1, CYP27C1, METTL6, ZNF132, PRX, ABCG5, RP11-95P9.1,
RP11-390M11.1, DIP2B, FRMD8P1, SOST, SNX7, CNGA3, CA5BP1, AP000866.1, PGGT1B, PGAM1P5, ZKSCAN8, METTL15, SFMBT2, IER5, RP3-423B22.5, SRGAP2D, CMB9-22P13.1, AC105402.3, HOXC4, AC013399.3, DDX31, CPHL1P, ZFHX4, PMS2P3, CITED2,
CCN2, ZNF618, CTD-2369P2.12, ESD, FGF1, FAM133CP, TWIST2, COA5, H2BW2, CYCS, SLC51B, RAB28, AC010240.2, TNRC6C, MDGA1, RP11-477G18.1, ANKRD36BP1, EPS15P1, ERLIN1, GPRASP3, MSANTD2, RP11-57C13.5, CD55, RP4-778K6.1, DUSP19,
CALN1, RP11-159H22.1, ZNF99, FRAT1, CLMN, HAPLN4, TBCCD1, BTG1, HSPA1B, PIP4P2, MAU2, CASP14, SEC24A, EBF4, HSPE1, NAALAD2, EMSY, CDH11, COLGALT2, TECPR1, RP11-615I16.1, SCFD1, CHST3, RP11-599B13.6, DUSP6,
FREM1, ARID2, PNPLA1, SS18L1, TBX6, THUMPD3, TSPYL2, COX6B2, IGDCC3, ELOCP33, EPHA4, OTUD1, RPL21P8, EMC10, TAF7, RPS2P52, RPL32P34, ELOBP2, ZNF214, SNIP1, NKRF, INTS9, USP1, GFPT1, EID3,
CHD1, SGCB, ANKDD1B, SOCS6, ITFG1, HMBOX1, RP11-234B24.6, ELOCP3, AC090960.1, RP11-56H16.1, TAFA1, RP11-377D9.1, TBCK, ACER1, DNTTIP1, RP11-347H15.5, CBX4, FGF22, MTND1P8, C10orf71, SIK1, HDAC6, ARRDC3, SLC9A7P1, ROR1,
STAT4, CELP, TASOR2, MAGOH, JAML, DHX40, RPS18P13, RP5-966M1.6, LARGE1, RCAN2, RP3-393E18.1, PRSS35, PEG3, IGHVII-44-3, GORASP2, CHRD, MMADHC, RP3-406A7.3, NCBP3, ZNF100, IMMP1LP1, POC1B, KRABD3, TGIF2, CXADRP3,
UBE2F-SCLY, JCAD, UPF3AP2, RPSAP61, SLC33A2, VWA5B1, KIF3C, PSORS1C1, MUSK, BUD13, SETD1B, LRRC3, UBE2M, CEP112, PPP1R9A, SLC25A21, BMP1, POLR1D, UFM1, YBEY, MORF4, KSR1, MYLIP, GNE, LONRF2,
HNF4G, TSLIG1, FOSB, GALNT7, TIMCC, AC005086.2, LDB2, LURAP1, CASTOR1, IFT46, SLC2A9, SNRNP35, TTBK1, RENBP, MTUS2, NCMAP, CLDN14, TMEM97, PCDHGA3, PTN, DNM2, RP11-195F19.5, EPHB6, PATE4, SERTAD3,
NFIA, PRR5-ARHGAP8, FBXO25, RIOX2, DEPDC5, DDX20, RP11-428G5.7, RHOQP1, OTUD7B, DENND2A, TDRD3, MEX3A, PHF23, SMARCE1P6, MAPK7, UFSP2, HSD17B1, SAYSD1, FAM133B, CH17-125A10.1, SERPINE2, TSACC, CRISPLD1, RUNDC1, ZNF354A,
PA2G4P2, FTH1P10, SEMA6C, SEC63, CTDSPL, CPN2, RP11-434D12.1, KDM1B, CDK20, ACTG1P14, FLVCR1, TIRAP, UQCRBP1, RP11-632C17__A.1, CNNM3, SCAPER, C8orf58, RPL21P39, SPPL3, PES1P2, APBB2, ZNF207, RPL13AP6, RAB3GAP2, RP11-763B22.3
